Organism: Mus musculus
Source: TFLink, small-scale evidence

Targets (44):
- Rps14 (ribosomal protein S14): chromatin immunoprecipitation assay, inferred by curator [GTRD, TRED]; PMID 27924024, 17202159
- Chrna7 (cholinergic receptor, nicotinic, alpha polypeptide 7): chromatin immunoprecipitation assay, inferred by curator [GTRD, TRED]; PMID 27924024, 17202159
- Lipe (lipase E, hormone sensitive type): chromatin immunoprecipitation assay, inferred by curator [GTRD, TRRUST]; PMID 29087512, 27924024, 11812735
- Pf4 (platelet factor 4): chromatin immunoprecipitation assay, inferred by curator [GTRD, TRRUST]; PMID 29087512, 15187018, 27924024
- Pola2 (polymerase (DNA directed), alpha 2): chromatin immunoprecipitation assay, inferred by curator [GTRD, TRED]; PMID 27924024, 17202159
- Cited1 (Cbp/p300-interacting transactivator with Glu/Asp-rich carboxy-terminal domain 1): chromatin immunoprecipitation assay, inferred by curator [GTRD, TRED]; PMID 27924024, 17202159
- Acp5 (acid phosphatase 5, tartrate resistant): chromatin immunoprecipitation assay, inferred by curator [GTRD, TRED]; PMID 27924024, 17202159
- Pdx1 (pancreatic and duodenal homeobox 1): chromatin immunoprecipitation assay, inferred by curator [GTRD, TRED]; PMID 27924024, 17202159
- Pax5 (paired box 5): chromatin immunoprecipitation assay, inferred by curator [GTRD, TRED]; PMID 27924024, 17202159
- Sgpp1 (sphingosine-1-phosphate phosphatase 1): chromatin immunoprecipitation assay, inferred by curator [GTRD, TRRUST]; PMID 12200434, 29087512, 27924024
- Fshr (follicle stimulating hormone receptor): inferred by curator [TRED, TRRUST]; PMID 9773974, 17202159, 29087512, 11075816
- Slc2a5 (solute carrier family 2 (facilitated glucose transporter), member 5): chromatin immunoprecipitation assay, inferred by curator [GTRD, TRED]; PMID 27924024, 17202159
- Dffb (DNA fragmentation factor, beta subunit): chromatin immunoprecipitation assay, inferred by curator [GTRD, TRED]; PMID 27924024, 17202159
- Prkaca (protein kinase, cAMP dependent, catalytic, alpha): chromatin immunoprecipitation assay, inferred by curator [GTRD, TRED]; PMID 27924024, 17202159
- Spp1 (secreted phosphoprotein 1): chromatin immunoprecipitation assay, inferred by curator [GTRD, TRED, TRRUST]; PMID 17202159, 12200434, 29087512, 27924024
- Col1a1 (collagen, type I, alpha 1): chromatin immunoprecipitation assay, inferred by curator [GTRD, TRED, TRRUST]; PMID 17202159, 29087512, 27924024, 8999857
- Apoa5 (apolipoprotein A-V): inferred by curator [TRRUST]; PMID 29087512, 15684402
- Mxi1 (MAX interactor 1, dimerization protein): chromatin immunoprecipitation assay, inferred by curator [GTRD, TRED]; PMID 27924024, 17202159
- Bdnf (brain derived neurotrophic factor): chromatin immunoprecipitation assay, inferred by curator [GTRD, TRED, TRRUST]; PMID 12684442, 17202159, 29087512, 27924024
- Mitf (melanogenesis associated transcription factor): chromatin immunoprecipitation assay, inferred by curator [GTRD, TRED]; PMID 27924024, 17202159
- Fasn (fatty acid synthase): chromatin immunoprecipitation assay, inferred by curator [GTRD, TRED, TRRUST]; PMID 17202159, 9334210, 29087512, 27924024
- Thrsp (thyroid hormone responsive): inferred by curator [TRED]; PMID 17202159
- Cfh (complement component factor h): chromatin immunoprecipitation assay, inferred by curator [GTRD, TRED]; PMID 27924024, 17202159
- Atp2a2 (ATPase, Ca++ transporting, cardiac muscle, slow twitch 2): chromatin immunoprecipitation assay, inferred by curator [GTRD, TRED]; PMID 27924024, 17202159
- Gabbr1 (gamma-aminobutyric acid type B receptor subunit 1): chromatin immunoprecipitation assay, inferred by curator [GTRD, TRED]; PMID 27924024, 17202159
- Myoc (myocilin): inferred by curator [TRED]; PMID 17202159
- Oprd1 (opioid receptor, delta 1): chromatin immunoprecipitation assay, inferred by curator [GTRD, TRED]; PMID 27924024, 17202159
- Hgf (hepatocyte growth factor): chromatin immunoprecipitation assay, inferred by curator [GTRD, TRED]; PMID 27924024, 17202159
- Bmp4 (bone morphogenetic protein 4): inferred by curator [TRED]; PMID 17202159
- Nos2 (nitric oxide synthase 2, inducible): chromatin immunoprecipitation assay, inferred by curator [GTRD, TRED]; PMID 27924024, 17202159
- Pigr (polymeric immunoglobulin receptor): chromatin immunoprecipitation assay, inferred by curator [GTRD, TRRUST]; PMID 9756509, 29087512, 27924024
- Ptgs2 (prostaglandin-endoperoxide synthase 2): chromatin immunoprecipitation assay, inferred by curator [GTRD, TRED]; PMID 27924024, 17202159
- Tnfrsf8 (tumor necrosis factor receptor superfamily, member 8): chromatin immunoprecipitation assay, inferred by curator [GTRD, TRED]; PMID 27924024, 17202159
- Fmr1 (fragile X messenger ribonucleoprotein 1): inferred by curator [TRRUST]; PMID 11058604, 18782566, 29087512
- Hmox1 (heme oxygenase 1): chromatin immunoprecipitation assay, inferred by curator [GTRD, TRRUST]; PMID 15833736, 29087512, 27924024
- Mt1 (metallothionein 1): chromatin immunoprecipitation assay, inferred by curator [GTRD, TRED, TRRUST]; PMID 17202159, 11213479, 29087512, 27924024
- Alx3 (aristaless-like homeobox 3): chromatin immunoprecipitation assay, inferred by curator [GTRD, TRRUST]; PMID 29087512, 23181698, 27924024
- Cox5b (cytochrome c oxidase subunit 5B): chromatin immunoprecipitation assay, inferred by curator [GTRD, TRED]; PMID 27924024, 17202159
- Ceacam2 (CEA cell adhesion molecule 2): inferred by curator [TRED]; PMID 17202159
- Tff3 (trefoil factor 3, intestinal): inferred by curator [TRED]; PMID 17202159
- Speg (SPEG complex locus): chromatin immunoprecipitation assay, inferred by curator [GTRD, TRED]; PMID 27924024, 17202159
- Ren1 (renin 1 structural): inferred by curator [TRED, TRRUST]; PMID 17202159, 29087512, 11564732
- Top3a (topoisomerase (DNA) III alpha): chromatin immunoprecipitation assay, inferred by curator [GTRD, TRED]; PMID 27924024, 17202159
- Hoxb8 (homeobox B8): inferred by curator [TRED]; PMID 17202159

Transcription factor: Usf2 (upstream transcription factor 2)
